Gene list: Metaphyseal anadysplasia ORPHA:1040
Species: Homo sapiens
Database: Enrichr library Orphanet Augmented 2021
Set type: genes associated with a disease
Resource: http://www.orphadata.org/

Genes (102):
- TYMP (thymidine phosphorylase)
- CLEC5A (C-type lectin domain containing 5A)
- COXFA4L3 (cytochrome c oxidase associated subunit FA4L3)
- CCR1 (C-C motif chemokine receptor 1)
- FBP1 (fructose-bisphosphatase 1)
- NCF2 (neutrophil cytosolic factor 2)
- SERPINA1 (serpin family A member 1)
- TACSTD2 (tumor associated calcium signal transducer 2)
- ADAM8 (ADAM metallopeptidase domain 8)
- NFAM1 (NFAT activating protein with ITAM motif 1)
- SIGLEC7 (sialic acid binding Ig like lectin 7)
- AQP9 (aquaporin 9)
- ST14 (ST14 transmembrane serine protease matriptase)
- TCN1 (transcobalamin 1)
- CXCL16 (C-X-C motif chemokine ligand 16)
- ADAMDEC1 (ADAM like decysin 1)
- CEACAM6 (CEA cell adhesion molecule 6)
- THBD (thrombomodulin)
- OAS1 (2'-5'-oligoadenylate synthetase 1)
- DTX2 (deltex E3 ubiquitin ligase 2)
- NOD2 (nucleotide binding oligomerization domain containing 2)
- CD68 (CD68 molecule)
- KRT6A (keratin 6A)
- PLA2G7 (phospholipase A2 group VII)
- KRT5 (keratin 5)
- GRN (granulin precursor)
- PRKCD (protein kinase C delta)
- ANKRD22 (ankyrin repeat domain 22)
- IL4R (interleukin 4 receptor)
- LITAF (lipopolysaccharide induced TNF factor)
- GPR84 (G protein-coupled receptor 84)
- CXCL9 (C-X-C motif chemokine ligand 9)
- CD14 (CD14 molecule)
- HCK (HCK proto-oncogene, Src family tyrosine kinase)
- MMP12 (matrix metallopeptidase 12)
- PLBD1 (phospholipase B domain containing 1)
- FCGR1A (Fc gamma receptor Ia)
- CIMAP1B (ciliary microtubule associated protein 1B)
- CAPG (capping actin protein, gelsolin like)
- TNFAIP2 (TNF alpha induced protein 2)
- RHBDF2 (rhomboid 5 homolog 2)
- PTAFR (platelet activating factor receptor)
- IL1RN (interleukin 1 receptor antagonist)
- HK3 (hexokinase 3)
- TLR8 (toll like receptor 8)
- ITGAM (integrin subunit alpha M)
- GNA15 (G protein subunit alpha 15)
- CEACAM3 (CEA cell adhesion molecule 3)
- SLPI (secretory leukocyte peptidase inhibitor)
- CSTA (cystatin A)
- SPINT1 (serine peptidase inhibitor, Kunitz type 1)
- TLR2 (toll like receptor 2)
- IDO1 (indoleamine 2,3-dioxygenase 1)
- IL1B (interleukin 1 beta)
- DAPP1 (dual adaptor of phosphotyrosine and 3-phosphoinositides 1)
- CCL18 (C-C motif chemokine ligand 18)
- DHRS9 (dehydrogenase/reductase 9)
- ALOX15B (arachidonate 15-lipoxygenase type B)
- TREM1 (triggering receptor expressed on myeloid cells 1)
- MGAM (maltase-glucoamylase)
- SLC37A2 (solute carrier family 37 member 2)
- HCAR3 (hydroxycarboxylic acid receptor 3)
- S100A11 (S100 calcium binding protein A11)
- SECTM1 (secreted and transmembrane 1)
- C5AR1 (complement C5a receptor 1)
- LCN2 (lipocalin 2)
- S100A8 (S100 calcium binding protein A8)
- OASL (2'-5'-oligoadenylate synthetase like)
- CXCL10 (C-X-C motif chemokine ligand 10)
- LILRA3 (leukocyte immunoglobulin like receptor A3)
- CXCL1 (C-X-C motif chemokine ligand 1)
- SLAMF8 (SLAM family member 8)
- CASP5 (caspase 5)
- IFI30 (IFI30 lysosomal thiol reductase)
- ZMYND15 (zinc finger MYND-type containing 15)
- PLAUR (plasminogen activator, urokinase receptor)
- PI3 (peptidase inhibitor 3)
- SLAMF7 (SLAM family member 7)
- HCAR2 (hydroxycarboxylic acid receptor 2)
- HSPA6 (heat shock protein family A (Hsp70) member 6)
- ACP5 (acid phosphatase 5, tartrate resistant)
- MMP10 (matrix metallopeptidase 10)
- VDR (vitamin D receptor)
- ZC3H12A (zinc finger CCCH-type containing 12A)
- CLEC7A (C-type lectin domain containing 7A)
- RBM47 (RNA binding motif protein 47)
- PTGS2 (prostaglandin-endoperoxide synthase 2)
- IL4I1 (interleukin 4 induced 1)
- MMP13 (matrix metallopeptidase 13)
- MMP9 (matrix metallopeptidase 9)
- IL1R2 (interleukin 1 receptor type 2)
- SCPEP1 (serine carboxypeptidase 1)
- RELB (RELB proto-oncogene, NF-kB subunit)
- CSTB (cystatin B)
- UNC93B1 (unc-93B1 regulator of TLR signaling)
- CXCL8 (C-X-C motif chemokine ligand 8)
- RNF19B (ring finger protein 19B)
- BCL3 (BCL3 transcription coactivator)
- C3AR1 (complement C3a receptor 1)
- S100A9 (S100 calcium binding protein A9)
- FPR3 (formyl peptide receptor 3)
- CD86 (CD86 molecule)
